Organism: Homo sapiens
Source: Probes & Drugs

Targets (4):
- MC5R (melanocortin 5 receptor): cellular pActivity 8.1
- MC3R (melanocortin 3 receptor): cellular pActivity 6.0
- MC1R (melanocortin 1 receptor): cellular pActivity 6.27
- MC4R (melanocortin 4 receptor): cellular pActivity 7.89

Compound: Ac-His-DPhe(pCF3)-Arg-Trp-NH2
